Papular mucinosis
Homo sapiens, Enrichr library Rare Diseases AutoRIF Gene Lists

Set type: genes associated with a disease
Resource: https://amp.pharm.mssm.edu/geneshot/

Genes (37):
LUM POMC NOTO FGFR1 IL13 KY FLCN CD44 COIL CRP CHIA ITCH CD4 PTH MARCO TGFB1 CHST11 MAL CEACAM5 TARS1 PREP ACR NSF TG NODAL
TANK LAT DDC CD34 ANG CDA RAN SCT C3 TNF CD68 FGF2
